Organism: Danio rerio
Source: Alliance of Genome Resources curated wild-type expression
Aspect: zebrafish anatomy

Genes expressed here (3):
- zic3 (zic family member 3 heterotaxy 1 (odd-paired homolog, Drosophila)): (Gastrula:75%-epiboly, RNA in situ) PMID:11748837
- zic2a (zic family member 2 (odd-paired homolog, Drosophila), a): (Gastrula:75%-epiboly, RNA in situ) PMID:11748837
- th (tyrosine hydroxylase): (Gastrula:75%-epiboly, immunohistochemistry) PMID:21148001

Further genes annotated to more specific terms (9):
epha7, fgf8a, gbx1, hnf1ba, hoxb1a, hoxb1b, hoxd4a, raraa, rarab

Structure: posterior presumptive neural plate
Caudal portion of embryonic tissue that gives rise to the posterior neural plate.
Identifier: ZFA:0007015
Parent terms: is a portion of tissue; part of presumptive neural plate
Child terms with annotated genes: presumptive spinal cord (1); presumptive hindbrain (8)
